# hippocampal mossy fiber expansion

Organism: Rattus norvegicus
Source: Gene Ontology annotations
Aspect: cellular component
Evidence codes: IEA electronic annotation; ISO sequence orthology

Synaptic expansion of hippocampal mossy fiber axon that makes contact with the thorny excrescences of hippocampal CA3 pyramidal cell dendrites.

Genes annotated directly (2):
- Mical1 (microtubule associated monooxygenase, calponin and LIM domain containing 1): located in, IEA; ISO
- Tnn (tenascin N): located in, ISO

Identifier: GO:1990026
Parent terms: is a terminal bouton; part of hippocampal mossy fiber
